Ac-YRMEHdFRWGSPPKD-NH2
Homo sapiens, Probes & Drugs

Targets (4):
- MC1R (melanocortin 1 receptor): cellular pActivity 10.05
- MC3R (melanocortin 3 receptor): cellular pActivity 9.96
- MC5R (melanocortin 5 receptor): cellular pActivity 9.59
- MC4R (melanocortin 4 receptor): biochemical pActivity 9.25; cellular pActivity 9.57
